Organism: Homo sapiens
Source: Probes & Drugs

Targets (5):
- TAS2R46 (taste 2 receptor member 46): agonist; biochemical pActivity 5.25
- AMPC: biochemical pActivity 4.0
- RORC (RAR related orphan receptor C): biochemical pActivity 4.68
- TAS2R43 (taste 2 receptor member 43): agonist; biochemical pActivity 5.16
- TGR: biochemical pActivity 4.65

Compound: grosheimin
